Organism: Escherichia coli K-12
Source: Gene Ontology annotations
Aspect: molecular function
Evidence codes: EXP inferred from experiment; IBA biological aspect of ancestor; IDA direct assay; IEA electronic annotation

Genes annotated directly (5):
- bioH (pimeloyl-acyl carrier protein methyl ester esterase): enables, IDA PMID:12732651
- frsA (fermentation-respiration switch protein): enables, EXP PMID:15808744; IEA
- tesA (multifunctional acyl-CoA thioesterase I and protease I and lysophospholipase L1): enables, IBA; IEA
- ybfF (esterase): enables, IDA PMID:18258174
- ypfH (esterase YpfH): enables, IDA PMID:15808744

GO term: carboxylesterase activity
Catalysis of the reaction: a carboxylic ester + H2O = a carboxylate + an alcohol + H+.
Identifier: GO:0106435
Parent terms: is a carboxylic ester hydrolase activity
